Organism: Danio rerio
Source: Gene Ontology annotations
Aspect: molecular function
Evidence codes: NAS non-traceable author statement

Genes annotated directly (1):
- opn1sw2 (opsin 1 (cone pigments), short-wave-sensitive 2): enables, NAS PMID:10349976

GO term: blue light photoreceptor activity
The function of absorbing and responding to electromagnetic radiation with a wavelength of approximately 400-470nm. The response may involve a change in conformation.
Identifier: GO:0009882
Parent terms: is a photoreceptor activity
